Perrault syndrome 2
Danio rerio, Alliance of Genome Resources disease annotations

A Perrault syndrome that is characterized by sensorineural deafness in both males and females that has material basis in compound heterozygous mutation in the HARS2 gene on chromosome 5q31.

Identifier: DOID:0061117
Synonyms: PRLTS2
Parent terms: is a Perrault syndrome
Evidence codes: IEA electronic annotation

Associated genes (1):
- hars (histidyl-tRNA synthetase): implicated via orthology, IEA based on HARS2 (Hsa)
